microRNA set: CCR chemokine receptor binding
Species: Homo sapiens
Database: miEAA, miRPathDB GO Molecular function mature

microRNAs (1):
- hsa-miR-223-3p
